NCI-H1568
Homo sapiens, Harmonizome dataset COSMIC Cell Line Gene Mutation Profiles

disease: adenocarcinoma; non-small cell lung cancer (lung primary) (Cell Line Ontology, CLO_0008001)

Set type: cell line
Association: gene-cell line associations by mutation of gene in cell line
Measurement: gene mutation by data aggregation

Genes (1041):
PRKCZ, GPX5, KRT73, PLA2G2A, SAMD12, BUD13, ZFHX4, PDE5A, NLRP5, AMER3, ZNF398, ZIM2, NPAS2, TAF2, RFX6, MUC19, ICE1, REG1B, COL6A3, PRB1, SIGLEC8, OR6B3, F8, ASB17, B3GNT7,
EDNRB, OR4C11, PAX3, GCC2, MATN2, IL37, BRCA1, NTSR2, UGT1A9, GTSF1L, MFAP3L, OTUD7A, PCDH12, KIF5C, TRPS1, MTTP, CDH10, COL14A1, PCGF6, CUL5, RBM14, CIB2, NANP, HTR3A, PPEF2,
ZFYVE9, HEMK1, COL22A1, OR2AG2, ACIN1, OR2T10, OTOF, GCKR, ZNF667, SF3A3, AKNAD1, RNF149, NRCAM, MINK1, ATM, CTSO, CNTNAP5, ARMCX2, SEMA4A, DUOX2, NKAIN3, RPL28, TTC16, DNMT3A, CASQ2,
EFHC2, DCLRE1A, CLSPN, PREX2, LMF1, GABRG3, SWAP70, TAGAP, TAS2R3, XYLB, SCN7A, GUCA2A, IQGAP3, LYST, NIN, NAAA, PAPPA2, CSF3R, SMPDL3B, OR10AG1, PKD1, SMC1B, C1QTNF7, GRID2IP, AK2,
CRISP2, TRHDE, GLOD4, OR52R1, IQGAP2, PREX1, PCDH18, TNS3, SLC15A3, DICER1, ERBB4, TRPV1, PTGFRN, RADIL, PDLIM3, ABCC11, SLIT3, PLCG2, MYO7A, AFDN, NID2, MRPL11, VRK2, MCM5, CALU,
TAB2, PRRC2C, LAMB1, MEF2D, SCAF11, MUC16, DOCK11, ALDH5A1, HTR2C, COX7A1, CDK13, OR52L1, GLG1, LGALS9, POLQ, DPPA2, INSRR, NFXL1, LINGO2, KCNE3, LILRA4, MROH2B, GPR63, WIF1, DENND6A,
TRHR, CARMIL1, ANKDD1A, LRP8, OR5V1, SNX15, BDP1, SULT6B1, WNT7B, HERC2, INO80E, TKTL2, RGS22, LAMA3, CLEC4A, MED20, SERPINA12, SPA17, DYNC2H1, SLCO1B1, MUC5AC, STXBP5L, ATG2A, RFPL4A, KIAA1217,
SLC10A3, YIF1B, PDE3A, FBXO21, MUC15, NSMAF, ZNF831, POLG, OR6C70, PLXND1, ITGA4, JPH1, KIF17, SI, RAPGEF5, SLC35F1, POU4F2, JCHAIN, PPP1R16B, DRC8, UGT2B15, UAP1L1, VSTM2A, AQP1, INPP5J,
SIRPG, DNAH11, PLEKHH2, POTED, USP34, SLITRK1, NME8, RPH3A, KCNK13, LRP1B, PDGFC, DISP3, PRKG2, MMP16, ABCC12, GAK, ABCA13, OR2L13, THBS2, SPINT4, ZNF680, PGS1, ABLIM3, PLEKHG3, RPS9,
COL13A1, TP53AIP1, FBXO36, CNOT1, GLCE, TRAF6, DLK1, OR5AS1, PANX1, NUDT22, ELOA2, CNGB3, FGA, ADCY8, OR10A3, CBLB, TRIM63, ANO7, RNF43, TPTE, STXBP5, AXIN2, FCRL4, PCDH10, MYH2,
IFT52, RAD21, TBC1D19, ADRA2A, SERAC1, OR2M3, CLUH, OR5W2, ATP7B, CDK11B, MBD5, CCDC88C, CFHR4, ANKFN1, POTEC, TSPAN18, FRMPD3, PFKFB3, PALS2, DOCK5, TNR, ZIM3, DCAF4L1, CNTNAP2, ARHGEF33,
LBP, HCST, OR56A1, ATF2, RBPJL, VAMP2, ALOXE3, GOLPH3L, SF3B1, RETSAT, THOC2, FABP7, PLXNA1, PIAS4, HPN, KCNJ11, KRABD2, EHMT1, RNF139, USP35, PCK1, DDX23, FOLH1, MLLT10, NXF1,
SYNPO2, SCAPER, SMOC1, GHR, OR2L3, ABCA1, ZFYVE21, COL5A1, MICAL2, USP24, TRIM15, XIRP2, CCT8L2, CDKN2A, NSUN5P1, CCDC144A, DPYD, KARS1, THADA, CSMD2, PLG, NUP37, CASP8AP2, TECRL, CHD1L,
SCN1A, TDRD1, TMTC4, COL9A1, CCDC141, GAP43, CC2D2B, OR10T2, OR4K17, ITK, HEATR5B, GRM4, ZBTB41, COL4A4, USF3, ZNF638, STAB2, DRC7, METTL3, ZNF778, HMCN1, C7, NEXMIF, SPAG17, OR4C3,
PRDM9, ASTN2, MYOM1, FLOT1, OR52E6, OR2M5, RAD51AP1, ACP2, LOC81691, MAGI1, BRAT1, METTL13, SEPTIN14, PKHD1L1, PCDHA11, ZNF536, RYR1, TTLL1, AARS2, CBLC, NWD1, NLRP12, BTNL2, SCG2, OR52M1,
EPHA6, DR1, ZNF804A, DCLK2, SVEP1, TRIO, LRRIQ3, MYBBP1A, SERPINA9, HTR3B, CRIPT, AVPI1, TXNDC16, RBPMS, EGFR, PCLO, PTH2R, PCDHB13, ZFHX3, MPP3, RABGAP1L, GRIN2A, PUS7L, PHLDB1, SCCPDH,
SLC6A19, SLC8A3, PPEF1, ADORA2A, TOX, ARID1B, TGM1, ARC, LMTK1, OR5D16, ADPRH, WSCD1, TMEM127, FBXL6, CHRD, NAV3, NECAB1, TLN1, ATP6V0D2, RSBN1, KIR3DL1, NLRP3, EPHA5, ZNF788P, WHR1,
GATAD1, EPHA10, TFIP11, NFKB1, CHD1, SNAPC4, DZANK1, APBA2, USP43, OR10G8, UNC13B, USP33, NCKAP5, CFAP184, ZFP69, GALM, ADGRA3, COX6B1, SLC15A5, OR2A2, SLC17A5, JARID2, DNER, LRRC15, ARHGAP20,
SAMD9, LRP4, TRRAP, TENM2, BRIX1, UNC79, EGR1, KDM4C, TMEM123, GFRA1, CEP295, B3GAT3, SLC23A2, ARSG, FAM47A, SEC16B, ZNF749, ZFC3H1, CPSF2, BRD1, ARHGEF38, MDGA2, TAAR6, MAK, PDE1C,
NDST4, RBL1, TUBGCP3, NSD3, WNT5B, SLC17A7, NLGN2, SCN2A, GARIN4, PCDHA6, KCNJ1, XKR7, ZNF546, NPFFR2, FURIN, SLC39A8, ABCC9, ATP9B, RPE65, MEPE, FAIM2, OR2A12, GOLGA4, MUC7, RTN3,
COL11A1, IFT140, EML5, UNC13A, ASAP1, TLR9, SYVN1, OR6C1, ATP9A, KIAA1586, FPR3, TMEM132D, SGSM1, ACSM5, FER1L5, TREML2, SLC17A6, CSMD3, CNPY1, KCTD19, IL7, SIGLEC10, CPA4, KCNMB1, EMC2,
RAB3B, KIF26B, TMC2, A2M, PEG3, NCR2, PRTG, CFAP45, ZNF699, ACTR8, VWA5A, PSMB10, MCOLN2, MYBPC2, AMOT, GPD1, DUOX1, NFE2L2, KCNB2, NCOA1, HBEGF, PATZ1, MYBL1, SHISA9, PXDN,
COL6A5, ZNF350, OR4A15, RTL1, SMYD5, EVC2, SHCBP1, SLC9C1, TRAPPC5, LRFN5, CFAP57, C1QTNF5, MTA2, FOXH1, ANKRD30A, PPP1R1A, NOMO2, PRICKLE1, KDM1B, TRIM25, KIF1A, PIGN, CPS1, MPO, TRNT1,
HSP90AA1, BRSK1, TTN, SCNM1, SIRPB2, DNAH8, PROM2, CLK3, SYNGR2, PEAK1, HJURP, KPNA3, CCDC39, KRTAP5-2, CPZ, XIAP, LRP1, CBLN4, FRY, KCNA4, CD5L, WDFY4, DOK1, CTDSP2, RIN3,
NEUROD4, CIDEA, PTPRT, ABCC8, MAST4, ABCC2, COL5A2, OTOG, TNXB, FAT3, GPSM1, TLN2, HMG20A, SCNN1B, NAB2, AFG2B, ATP6V0A4, GYG2, SPDYC, MUC1, ZNF366, MYBPC1, SLC12A2, PABPC1L, NIBAN3,
DOK5, AJUBA, HYDIN, FAM133A, MAP7D2, FADS2, ZFPM2, GGT5, SULT1A1, OTOP1, CLCNKA, HMOX1, B2M, EPHB1, COG6, KDM2B, MTOR, DOCK1, DCAF6, GALP, FAM135B, FOXD3, HOXC6, CCDC85A, PRKAR2B,
ACAN, ADAMTS7, ACAD10, SUN3, MICALL2, CNTN1, UMODL1, FRG2C, CYP24A1, ITGAV, LMO4, GPD2, FNIP2, OCEL1, MITD1, TMEM9, NUP98, CPVL, CEP170, FLG, MYBL2, HHLA1, ZNF460, TTC23, TARS1,
ZNF622, GALNTL5, OR8A1, RNF151, PCDHA1, MYCBP2, AGAP2, ZNF516, LCTL, MBNL1, TAAR5, OR6P1, ZNF445, ZSCAN5A, ANO3, TMEM132C, DRD3, RFTN1, MAB21L3, MED13L, CD46, SPANXN2, MUC6, ZP1, SIRT2,
PHEX, GPR119, HDAC9, PTPRO, ACOT11, NLRP2, MERTK, MUC4, EGLN2, NLRC5, ATP10A, RICTOR, GARIN6, BEND2, EDIL3, DMP1, FNIP1, CHCHD2, ARMC3, FFAR2, SHOX2, SCN1B, PAF1, ITGAD, SLC9A3,
TIAM2, CMYA5, SIN3B, TNFSF14, PCMTD1, ZNF157, CDH15, PTPN9, TMEM68, TSGA10IP, ST18, TENM4, TTC39A, CACNA1H, CHPF, SIGLEC12, SACK1F, AHI1, CACNA1C, ADARB1, CAMSAP1, ECT2, ADAMTS6, TMEM231, TMEM59,
MAG, CFP, UGT1A5, CYFIP2, VIRMA, RIMS1, KRTAP5-9, DLG4, POP1, MUC5B, BRI3BP, H2BW2, NECAP1, FGF1, CEP83, NALCN, SLC2A1, PTPN21, TAF1A, CNGA4, NRXN1, LRIG3, NFIA, CRB1, MMRN1,
PXDNL, PCF11, LRRCC1, ROBO4, MANEAL, TFB2M, MFRP, RGL2, TUBA3C, SYCE1, CPT1B, KCNJ16, LIMCH1, HMGCS2, HTR1E, GABRP, NEK1, TTC13, VWA2, PAX1, STK40, TAS1R2, CASR, RIMS2, PIP4K2A,
RYR3, CACNG2, LPA, DCHS1, TPTE2, FLNB, CAPN8, CERK, COL28A1, ATP8B2, COBL, LAMC3, CEP72, SMARCA4, PNLDC1, DNAH9, AP3B2, TGFBR1, KIF6, STAT5A, COL4A5, MAGI3, ATG2B, UGT2B17, ME2,
ATP10D, PIK3C2A, KLHDC4, MYH7, MEIS1, GPR45, MYO16, ATP8B4, KCNN3, ARHGAP23, SCUBE1, MPHOSPH8, LRRC37A3, RNF38, ADAM32, TAFA2, IL27RA, UXS1, UFM1, COX7B2, RUBCNL, RTCA, ZFP30, ABCC1, ZNF791,
STK10, PCDHA12, CDHR2, KCNU1, DOCK4, SLC12A9, DTNA, RTTN, KRT83, COQ10B, ATP5F1B, ABCB10, BCLAF1, OR5T2, MYO10, ADAMTS18, SERTAD3, NBEAL1, PITPNM2, NLRP13, DNAJB8, RS1, LARS1, ST6GALNAC6, CARD9,
CAMTA2, ANKRD30B, ZSCAN1, ZNF354A, ZNF787, DCPS, THSD1, TAF5L, GLI3, ZWINT, ICA1L, PIGM, CDCA7, DLG2, IGF2R, DKK3, ATF6, ASB3, MUC2, E2F8, SSH2, CREBBP, MSRA, COLEC11, PLXNC1,
RAD51AP2, OR6C2, WDR7, OC90, PTPRB, DHRS11, LAMB2, DRC11, FLT3, DMD, AHNAK, FSCB, TRMT9B, MMUT, ZNF99, NUDT3, SACK1C, ANKS1B, NMBR, CWC22, POU6F2, ESRRG, MATK, COL10A1, APOLD1,
FOXA2, NYAP2, USH2A, PLXNA4, GTF2A1L, PARD3, ZBTB40, AFF2, UMOD, STON1-GTF2A1L, USP51, TP53, BANP, API5, OR2L8, ZNF484, TMEFF1, LILRA1, LMBRD1, TBXT, KCNAB1, TNNI3K, PLS1, MUC17, CGRRF1,
CCDC38, MNDA, TTC24, BICC1, ZNF8, NPR2, HCFC1, ZNF233, SEC24B, SACS, CPXM1, SVIL, ADCY2, FASTKD2, NOX3, RFX8, ZFYVE27, RRAD, PLCH1, ITGB8, PLEKHO2, TFPT, ZNF32, KMT5B, ZNRF2,
GGT7, RSPH9, GABBR1, PCDH1, RPH3AL, ADAM29, PHYKPL, SLC22A9, SYNE2, ITGBL1, CATSPER1, RTN4, VWA5B1, SLC9D1, NOXRED1, ZNF821, DCAF12L2, MBOAT4, PDGFRA, RAC2, ZPBP, MED25, CYP11B2, ADAMTS4, KIF21B,
SERPINB1, RAP1GAP2, TRPC7, KCNMA1, VPS13A, NEB, RASGEF1C, ZP2, KIF3B, TM2D2, MYH9, ZDBF2, LCP2, KSR2, LAMA2, NCF2, S1PR3, SLC28A3, RYR2, ZMAT3, ADD1, ZNF827, ARHGAP6, CCR1, ARL6IP5,
ARHGAP17, RBM27, LAMB3, TNFRSF8, OLA1, CDR2, CSF1R, FRMPD4, CXCR2, OR7G1, SPOCK3, FREM3, ZNF568, DDX42, POLE, SMARCA2
